Organism: Caenorhabditis elegans
Source: Alliance of Genome Resources disease annotations
Evidence codes: IEA electronic annotation

Associated genes (36):
- sir-2.1 (NAD-dependent protein deacetylase sir-2.1): implicated via orthology, IEA based on Sirt1 (Rno)
- K03B8.6 (uncharacterized protein): marker via orthology, IEA based on MMP9 (Hsa)
- gsr-1 (Glutathione reductase, mitochondrial): marker via orthology, IEA based on GSR (Hsa)
- Y45G12C.3 (GST N-terminal domain-containing protein): implicated via orthology, IEA based on GSTP1 (Hsa)
- gst-41 (glutathione transferase): implicated via orthology, IEA based on GSTP1 (Hsa)
- gst-23 (Glutathione S-transferase): implicated via orthology, IEA based on GSTP1 (Hsa)
- F02E9.7 (Tartrate-resistant acid phosphatase type 5): marker via orthology, IEA based on Acp5 (Rno)
- cyp-29A4 (Cytochrome P450): implicated via orthology, IEA based on CYP19A1 (Hsa)
- hif-1 (Hypoxia-inducible factor 1;PAS domain-containing protein): implicated via orthology, IEA based on Hif1a (Rno)
- pmk-1 (Mitogen-activated protein kinase pmk-1): implicated via orthology, IEA based on Mapk14 (Rno)
- daf-12 (Nuclear hormone receptor HR3;Nuclear hormone receptor family member daf-12): implicated via orthology, IEA based on VDR (Hsa), Vdr (Mmu)
- gst-25 (Glutathione S-transferase): implicated via orthology, IEA based on GSTP1 (Hsa)
- nhr-48 (Nuclear hormone receptor family member nhr-48;Nuclear receptor domain-containing protein): implicated via orthology, IEA based on VDR (Hsa), Vdr (Mmu)
- dbl-1 (Protein dbl-1): marker via orthology, IEA based on Bmp2 (Rno) | implicated via orthology, IEA based on BMP2 (Hsa)
- kin-32 (Inactive tyrosine-protein kinase kin-32): implicated via orthology, IEA based on Ptk2b (Rno)
- gst-1 (Glutathione S-transferase P): implicated via orthology, IEA based on GSTP1 (Hsa)
- sod-3 (Superoxide dismutase): implicated via orthology, IEA based on SOD2 (Hsa)
- pmk-2 (Mitogen-activated protein kinase pmk-2;mitogen-activated protein kinase): implicated via orthology, IEA based on Mapk14 (Rno)
- pdfr-1 (Calcitonin receptor-like protein 1): implicated via orthology, IEA based on CALCR (Hsa)
- snf-6 (Sodium-dependent acetylcholine transporter): implicated via orthology, IEA based on SLC6A14 (Hsa)
- E03H4.8 (COPA/B second beta-propeller domain-containing protein): implicated via orthology, IEA based on COPB2 (Hsa)
- F56A4.4 (GST N-terminal domain-containing protein): implicated via orthology, IEA based on GSTP1 (Hsa)
- copb-2 (putative coatomer subunit beta'): implicated via orthology, IEA based on COPB2 (Hsa)
- daf-2 (Insulin-like receptor subunit beta;Protein kinase domain-containing protein;receptor protein-tyrosine kinase): implicated via orthology, IEA based on IGF1R (Hsa)
- acn-1 (Inactive angiotensin-converting enzyme-related protein): implicated via orthology, IEA based on Ace (Rno)
- vha-18 (putative V-type proton ATPase subunit H 1): implicated via orthology, IEA based on atp6v1h (Dre)
- vha-15 (putative V-type proton ATPase subunit H 2): implicated via orthology, IEA based on atp6v1h (Dre)
- nhr-8 (Nuclear hormone receptor family member nhr-8): implicated via orthology, IEA based on Vdr (Mmu)
- ced-9 (Apoptosis regulator ced-9): marker via orthology, IEA based on Bcl2 (Rno)
- sod-2 (Superoxide dismutase): implicated via orthology, IEA based on SOD2 (Hsa)
- F56A4.3 (GST N-terminal domain-containing protein): implicated via orthology, IEA based on GSTP1 (Hsa)
- plst-1 (Calponin-homology (CH) domain-containing protein): implicated via orthology, IEA based on Pls3 (Mmu)
- rnt-1 (Runt-related transcription factor rnt-1): marker via orthology, IEA based on Runx2 (Rno)
- gst-10 (Glutathione S-transferase P 10;glutathione transferase): implicated via orthology, IEA based on GSTP1 (Hsa)
- pcn-1 (Proliferating cell nuclear antigen): marker via orthology, IEA based on Pcna (Rno)
- pik-1 (Pelle-like serine/threonine-protein kinase pik-1): implicated via orthology, IEA based on Irak3 (Mmu)

Further genes annotated to more specific terms (3):
nrfl-1, ZK563.2, zmp-5

Disease: osteoporosis
A bone resorption disease characterized by decreased density of normally mineralized bone which results in the thinning of bone tissue and decreased mechanical strength.
Identifier: DOID:11476
Synonyms: age-related bone loss; age-related bone losses; age-related osteoporoses; age related osteoporosis; involutional osteoporosis; Osteoporoses
Parent terms: is a bone resorption disease; is a Metabolic Bone Diseases; is a Diseases of the Aged
Child terms with annotated genes: glucocorticoid-induced osteoporosis (1); hypophosphatemic nephrolithiasis/osteoporosis (2); Winchester syndrome (1)
